# hsa-miR-6507-5p

Organism: Homo sapiens
Source: DIANA-TarBase v9

Targets supported by PAR-CLIP (131):
CPEB2 TGOLN2 PALM2AKAP2 DAG1 SYT1 AK3 SLC71A1 DCLRE1B GPR27 UBE2G1 YWHAE SCAMP1 WASL MRPL3 CHEK1 RNF139 PIK3C3 MBNL1 NFATC3 TAOK1 PHF6 POLR1B LAPTM4A NIPAL1 HNRNPLL
TET2 TAF9 PPA1 KMT2E RYBP GCNT4 KIF20B PDCL TANGO6 CNEP1R1 ANXA4 CCNY RBM27 PLEKHA1 DCAF12 ACSL4 ZNF320 LSM2 PHC3 TBCEL PRKX NSD3 EPM2AIP1 OGT H2BC7
STAT2 WDR1 ZNF652 HOMEZ UBE2D3 LIN52 ROCK2 DYNC2I2 MTUS1 PTPRB NUP155 WDR75 GOLGA1 YWHAG PIP4K2A UBE3C FBXW11 CKLF CDR2 MRPS16 ADIPOR2 ZNF600 TSG101 LCOR MGST1
POLR2G PRKAR2B STYX HLTF MTR OAZ1 DOP1A TXLNG NDUFA8 CEP44 LMNB2 REV3L TM7SF3 TRIB1 PI4KB CCDC43 LARP1 MAPK6 SPRING1 SET SLC30A6 GET4 GTF3C4 KIF5B ELK4
GLRX3 HS2ST1 KHSRP ZNF664 ZNF714 TNRC6B EPC2 CARMIL1 SAAL1 PDIK1L PPM1A BAG3 MSI2 TRAPPC8 SPEN PLS3 ARL5B FBXO8 HNRNPK NUFIP2 SERTAD2 MTRF1 TSPYL4 ABHD5 PPARGC1A
PRPF19 SENP7 LSM14A SP1 FBN1 TET3
